Organism: Homo sapiens
Source: Harmonizome dataset DGIdb Drug Targets 2026
Set type: drug
Association: protein-drug associations by data aggregation and curation
Measurement: association by data aggregation

Genes (29):
HTR1F, RAD54L, HTR1E, HTR6, THPO, RAD52, HTR1D, HTR1B, HTR2B, MPHOSPH8, HTR2C, HTR1A, MTOR, DRD1, CBX1, MAPK1, HTR2A, SMAD3, ATXN2, ATAD5, BAZ2B, KCNH2, IDH1, CYP2C9, KDM4A,
TP53, CYP2C19, GMNN, EHMT2

Set: GR 127935
A member of the class of benzamides obtained by formal condensation of the carboxy group of 2'-methyl-4'-(5-methyl-1,2,4-oxadiazol-3-yl)biphenyl-4-carboxylic acid and the anilino group of 4-methoxy-3-(4-methylpiperazin-1-yl)aniline. Potent and selective 5-HT1B/1D receptor antagonist (pKi values are 8.5 for both guinea pig 5-HT1D and rat 5-HT1B receptors). Displays > 100-fold selectivity over 5HT1A, 5-HT2A, 5-HT2C receptors and other receptor types. Centrally active following oral administration. (Chemical Entities of Biological Interest Ontology, CHEBI_64114)
Link: https://dgidb.org/results?searchType=drug&searchTerms=GR 127935
